# activin responsive factor complex (GO:0032444)

Organism: Mus musculus
Source: miEAA, GO Annotations indirect mature

microRNAs (18):
- mmu-miR-122-5p
- mmu-miR-140-3p
- mmu-miR-146b-5p
- mmu-miR-15a-5p
- mmu-miR-18a-5p
- mmu-miR-18b-5p
- mmu-miR-23b-3p
- mmu-miR-24-3p
- mmu-miR-26a-5p
- mmu-miR-27b-3p
- mmu-miR-324-3p
- mmu-miR-329-3p
- mmu-miR-362-3p
- mmu-miR-466f-3p
- mmu-miR-466q
- mmu-miR-467f
- mmu-miR-497b
- mmu-miR-669c-3p
